pontocerebellar hypoplasia type 1F
Xenopus tropicalis, Alliance of Genome Resources disease annotations

A pontocerebellar hypoplasia type 1 characterized by hypotonia, global developmental delay, poor overall growth, and dysmorphic facial features that has material basis in homozygous or compound heterozygous mutation in the EXOSC1 gene on chromosome 10q24.1.

Identifier: DOID:0112331
Synonyms: PCH1F
Parent terms: is a autosomal recessive disease; is a pontocerebellar hypoplasia type 1
Evidence codes: IEA electronic annotation

Associated genes (1):
- exosc1 (exosome component 1): implicated via orthology, IEA based on CSL4 (Sce), EXOSC1 (Hsa)
